Compound: celastrol
Species: Homo sapiens
Database: DSigDB
Evidence: ChEMBL activity

Targets (1):
- HSP90AB1 (heat shock protein 90 alpha family class B member 1)
